Compound: INDOLE-3-CARBINOL
Species: Homo sapiens
Database: Probes & Drugs

Targets (5):
- AHR (aryl hydrocarbon receptor): agonist; biochemical pActivity 4.57
- AMPC: biochemical pActivity 4.15
- LEF: biochemical pActivity 4.5
- NFKBIA (NFKB inhibitor alpha): inhibitor
- TGR: biochemical pActivity 4.3
